Organism: Mus musculus
Source: MSigDB 2026.2.Mm, GO molecular function

Members (801):
Atp1a2, Rab40b, Kif16b, Rab24, Fignl1, Dhx40, Smarca4, Ddx4, Gng12, Arf3, Abcg1, Enpp4, Pms2, Msh2, Septin12, Upf1, Ercc6l, Igtp, Tubb2a, Hspa1a, Kif17, Rac1, Rab39, Entpd4, Pms1,
Rab3d, Kif18b, Atp8b1, Kif27, Gimap5, Abcb8, Atp12a, Atad3a, Helz2, Entpd2, Rab17, Ddx5, Ercc6, Abcg4, Rhou, Gtpbp10, Gch1, Atp5f1d, Ddx47, Rhobtb1, Rab7b, Katnal2, Rraga, Arl11, Gnao1,
Myo19, Cct8, Psmc1, Hfm1, Rab30, Rhog, Ino80, Atp5f1b, Adprm, Abcd2, Dcp2, Gbp3, Rap2b, Itpa, Septin7, Gimap9, Ddx19a, Hsp90b1, Mfn1, Entpd3, Gm12185, Cct6b, Rab14, Ddx17, Mmaa,
Nav3, Morc4, Entpd7, Nudt11, Ercc3, Adrb3, Rab6a, Tor4a, Ddx50, Tubb1, Setx, Atp6v0a2, Ift22, Myo1e, Rab11a, Tubb4a, Rasl11b, Kif1b, Hsp90aa1, Dhx30, Rab2a, Kif20a, Rasl2-9, Psmc4, Ddx1,
Eif4a3l2, Fignl2, Abcb10, Ddx18, Rab27b, Drg2, Fbh1, Eif2s3y, Ntpcr, Abca6, Abcc1, Snrnp200, Abcb4, Arl2, Abca14, Ddx42, Kif3c, Smarcal1, Carns1, Trap1, Nudt14, Rasl10a, Eef2, Tppp, Rap2c,
Rad54l2, Kif3a, Smarcad1, Hspa1b, Polq, Gnai3, Rac2, Cdc42, Nav2, Entpd5, Rabl6, Ddx10, Rad50, Gnb2, Eef1a2, Nudt16, Alpl, Kif1a, Septin5, Kif13b, Gfm2, Rab29, Rab4b, Abca8b, Rhov,
Abcf2, Gbp4, Septin6, Gnb4, Vwa8, Rfc5, Entpd1, Eif2s3x, Fitm1, Tbcc, Skic2, Dhx58, Hspa5, Srpra, Rhot2, Kif2b, Arl4d, Atp2b3, Tuba4a, Ddx54, Nlrp10, Chtf18, Tuba1b, Gbp10, Cct3,
Plpp1, Kif18a, Atp2c1, Ddx46, Kif14, Gng5, Chd2, Dolpp1, Dhx37, Arl8b, Enpp1, Gna14, Abcc4, Ift27, Pex6, Rabl3, Dhx29, Rab34, Abcc5, Kif12, Pif1, Srcap, Abcg8, Smchd1, Gm266,
Kif9, Rad51, Pex1, Psmc5, Atp6v0c, Srp54a, Zgrf1, Septin10, Gspt2, Tuba8, Smarca5, Cct7, Kif19b, Smc2, Arl6, Abca5, Ddx31, Kif20b, Rfc4, Kif22, Actb, Rab27a, Thtpa, Dhx8, Hspa14,
Atad1, Atp6v0b, Nuggc, Acta1, Dnm3, Tor3a, Gnaq, Tsr1, Nudt18, Slfn9, Atp8b5, Atp9b, Chd5, Acyp2, Atp6v1a, Hltf, Macf1, Arf2, Ddx51, Afg3l1, Atp13a4, Smc1b, Ddx20, Myo5a, Gng2,
Dhx36, 1700009N14Rik, Sar1b, Ddx3x, Mlh1, Mcm6, Atl2, Kif23, Gnat3, Fitm2, Arl15, Mdn1, Gna15, Actg1, Atp1a4, Abca3, Rab21, Gnl1, Tor1b, Abca12, Atp11a, Gng7, Dhx57, Atp8a2, Irgm2,
Abcd3, Gimap7, Hspa4l, Gnai2, Riok1, Tufm, Tap1, Gnal, Rab22a, Mcm3, Dxo, Atp13a3, Afg1l, Efl1, Mtrex, Abcb6, Atp10a, G3bp1, Dna2, Dnajc27, Nudt4, Septin8, Morc2a, Helb, Nudt5,
Rac3, Atp6v1d, Rab32, Rab3a, Nlrp1a, Abcg3, Pfn2, Rab5c, Abcb9, Ddx56, Arl13b, Rab15, Myo5b, Rhob, Abcc9, Rhoh, Rab18, Smarca1, Gimap1, Arl5c, Gm5431, Wrn, Atp2c2, Wrnip1, Arl3,
Gnaz, Atp7b, Rit2, Tubb2b, Gars1, Rab39b, Rabl2, Ddx21, Abcc10, Dhx32, Atp2b1, Prune1, Smarca2, Rragb, Chd6, Ddx59, Actc1, Rasl11a, Shoc1, Nvl, Atp2a3, Mcm7, Hspa2, Tcp1, Gtpbp1,
Atp6v1g1, Gnb1, Srp54c, Entpd8, Recql4, Rhod, Rhoc, Atp8b4, Gtpbp3, Hspa8, Rhoq, Agap2, Kifc2, Hspa13, Arl4c, Nudt16l2, Gbp2, Arl5b, Atp1a1, Gimd1, Rergl, Smc3, Rragd, Selenoo, Actg2,
Atrx, Mtif2, Abca8a, Yme1l1, Brip1, Myh8, Irgm1, Eif4a3, Abcg2, Kif5b, Rab2b, Ddx27, Lhpp, Atp2a1, Zranb3, Gimap8, Ppa1, Ran, Atp13a2, Atp2b4, Atp5pf, Rab8a, Phospho1, Abcf3, Helq,
Ighmbp2, Atp5f1c, Zng1, Rab12, Clpx, Gpn2, Cct4, Septin4, Gtpbp8, Fhit, Rab28, Ddx28, Flad1, Cct8l1, Aqr, Abcc8, Btaf1, Hsph1, Drg1, Arl9, Gtpbp4, Atp10b, Ddx41, Atp8b2, Gpn3,
Gtpbp2, Afg3l2, Iigp1, Chd1l, Gng5c, Atp5f1a, Abcb7, Nudt15, Nudt1, Chd7, Slc25a42, Abca1, Abcd1, Pgp, Atp5f1e, Gspt1, Kif21a, Gna13, Acta2, Dnm2, Septin11, Abcf1, Anxa7, Cplane2, Psmc2,
Mmut, F830016B08Rik, Rheb, Abca2, Dhx9, Gpn1, Rasef, Rap2a, Rad54l, Dqx1, Cdc6, Rab33b, Kif13a, Ddx6, Rasl12, D1Pas1, Myo3a, Ddx55, Kif1c, Spg7, Rab4a, Fancm, Kif2a, Gfm1, Lsg1,
Abca7, Opa1, Nkiras2, Rtel1, Lonp2, Rhot1, Arf1, Diras2, Atp5pb, Nudt19, Atl3, Atf7ip, Ralb, Atp6v0e, Afg2b, Spast, Nlrp3, Kras, Orc1, Arf4, Arl16, Ddx49, Ttf2, Ascc3, Kif5a,
Hbs1l, Gimap3, Trim23, Abcc2, Agap3, Gnat1, Hells, Agap1, Abca15, Gbp2b, Rab9, Ak6, Rem1, Atp7a, Chd1, Nudt8, Abcg5, Arl8a, Dcps, Trip13, Abcb1b, Plpp5, Tor1a, 4930544G11Rik, Atp8a1,
Abca16, Mtg1, Atad2b, Rnf213, Morc2b, Kif7, Gbp5, Rab7, Arl4a, Plpp6, Rad54b, Gbp8, Rhoa, Swsap1, Plpp4, Rerg, Kif15, Gna11, Ddx19b, Tuba1c, Prune2, Nudt2, Atp13a5, Vps4a, Arl13a,
Abcc3, Septin3, Arl5a, Cracr2a, Eftud2, Gna12, Irgc, Rab1b, Rab20, Ddx25, Hspa1l, Tubb5, Chd3, Tubb4b, Kifc5b, Abca4, Kif19a, Tubal3, Guf1, Myh7, Eif5b, Gnai1, Abce1, Ddx24, Rem2,
Diras1, Nkiras1, Arl10, Rab5b, Atp6v1c1, Nudt10, Chd4, Nlrp1b, Dnm1l, Rragc, Katna1, Arhgdib, Tubb3, Rap1a, Enpp2, Rab44, Rhobtb3, Hspa4, Dhx34, Ola1, Rab43, Septin2, Gngt2, Entpd6, Rasd2,
Abcb1a, 2310057M21Rik, Hspa9, Rasd1, Rasl10b, Recql5, Abcb5, Fign, Rab42, Lrrk2, Katnal1, Rit1, Dhx33, Kifc1, Twnk, Mtg2, Ercc2, Gng11, Chd8, Atad5, Tdrd12, Rnd1, Rab6b, Enpp5, Rnf112,
Rhebl1, Hyou1, Rab3c, Kif2c, Gng8, Atp13a1, Rab10, Rhof, Rab25, Rab8b, Arfrp1, Rab9b, Kif6, Dctpp1, Rab37, Atp2a2, Cct2, Dhx15, Acyp1, Atp5po, Atad2, Morc3, Dcp1a, Rab11b, Rnd2,
Ddx11, Rrad, Gng3, Atp6v1h, Sar1a, Gimap6, Blm, Rab13, Gnat2, Rab3b, Atp8b3, Cftr, Adss1, Mov10, Iqca1l, Atp6v0d1, Nras, Supv3l1, Cct5, Bcs1l, Psmc3, 9930111J21Rik1, Abca17, Rhobtb2, Rigi,
Eefsec, Septin9, Dut, Helz, Abca13, Ythdc2, Mcm8, Iqca1, Eif4a2, Nsf, Rab23, Dcp1b, Xrcc6, Enpp3, Rngtt, Slfn8, Nudt22, Rap1b, Atp4a, Gnb3, Ddx39b, Lonp1, Smc6, Nudt3, Ddx39a,
Arf6, Rnd3, Gimap4, Tdrd9, Rab1a, Afg2a, Tap2, Nudt13, Mcm9, Eef1a1, Mcm4, Dap3, Cant1, Vcp, Rab35, Gngt1, Hras, Nudt9, Ddx52, Smc1a, Abcc6, Rab33a, Arf5, Mlh3, Ddx3y,
Mcm5, Xrcc5, Septin14, Kif28, Arl1, Eif4a1, Gnas, Dnm1, Rras, Rab19, Mfn2, Rab40c, Nudt12, Ide, Gbp9, Gbp6, Rfc2, Abca9, Tgtp2, Gem, Eras, Ruvbl1, Tgtp1, Rab5a, Gbp7,
Ifih1, Atp11c, Mcm2, Septin1, Tubb6, Smpdl3a, Gm4841, Arl14, Atp1a3, Recql, Kif21b, Gng10, Atp2b2, Smc4, Kif3b, Psmc6, Rras2, Cct6a, Ppa2, Chd9, Eif4a3l1, Myo9b, Nudt7, Rab36, Aptx,
Atp9a, Ruvbl2, Nudt17, Tor2a, Mras, Abcd4, Atp6v1f, Rala, Rab31, Get3, Rab38, Atp11b, Arhgap35, Vps4b, Abcc12, Clpb, Myh3, Rhoj, Kif5c, Rfc1, Rab26, Nudt6, Atl1, Gng4, Abcb11,
Hsp90ab1

Gene list: GOMF_HYDROLASE_ACTIVITY_ACTING_ON_ACID_ANHYDRIDES
hydrolase activity, acting on acid anhydrides
Exact source: GO:0016817
